PMC3102637-1471-2105-12-99-S2.XLSX-11 Sigpathways In AA P 0 001-Unnamed 11 TEAD1
Homo sapiens, Enrichr library Rummagene transcription factors

Study: PMC3102637
Set type: gene sets mined from supplementary tables of open-access papers
Resource: https://rummagene.com/

Genes (11):
EP300, GALNT1, ADCY6, DAG1, ADCY7, HRH3, MYL9, PLA2G2D, CHRM2, SEMA4F, COL1A1
